Gene set: HP_UNUSUAL_BACTERIAL_INFECTION
Species: Homo sapiens
Database: MSigDB 2026.2.Hs, Human Phenotype Ontology
Description: Unusual bacterial infection. Increased susceptibility to bacterial infections as manifested by recurrent or severe/invasive bacterial infection, or by bacterial infection in an unusual anatomical location. []
Exact source: HP:5210000

Members (59):
CFB, RFX5, SLC6A14, IRF1, IGKC, C6, FCN3, IKBKG, ZNF341, TRAF3, SLC9A3, CEACAM3, C1QC, MPEG1, SCNN1B, SCNN1G, NCF2, FOXN1, HFE, STX1A, MIF, SLC11A1, IL12RB1, GCLC, C5,
PGM3, AK2, CLCA4, STAT3, KCNN4, TGFB1, SERPINA1, SLC26A9, EDNRA, CFTR, ZNFX1, IGHG2, DCTN4, HMOX1, C7, IL17RA, RFXAP, RFXANK, PDCD1, CIITA, MBL2, CFI, RPGR, CYBB, TNF,
GSTM3, IL2RG, NCF1, CEACAM6, IRF4, SCNN1A, CYBA, NTRK1, NHEJ1
